Organism: Rattus norvegicus
Source: Alliance of Genome Resources disease annotations
Evidence codes: IEA electronic annotation

Associated genes (1):
- Tnnt1 (troponin T1, slow skeletal type): implicated via orthology, IEA based on TNNT1 (Hsa)

Disease: nemaline myopathy 5B
A nemaline myopathy that has material basis in autosomal recessive inheritance of a homozygous or compound heterozygous mutation in the TNNT1 gene on chromosome 19q13, with childhood onset.
Identifier: DOID:0081374
Synonyms: NEM5B; NEMALINE MYOPATHY 5B, AUTOSOMAL RECESSIVE, CHILDHOOD-ONSET
Parent terms: is a autosomal recessive disease; is a nemaline myopathy 5
